Set: Achromasia
Species: Homo sapiens
Database: Enrichr library DisGeNET
Set type: genes associated with a disease
Resource: https://www.disgenet.org

Genes (17):
- EPG5 (ectopic P-granules 5 autophagy tethering factor)
- BLOC1S3 (biogenesis of lysosomal organelles complex 1 subunit 3)
- MITF (melanocyte inducing transcription factor)
- DTNBP1 (dystrobrevin binding protein 1)
- HPS4 (HPS4 biogenesis of lysosomal organelles complex 3 subunit 2)
- OCA2 (OCA2 melanosomal transmembrane protein)
- LRMDA (leucine rich melanocyte differentiation associated)
- CACNA1F (calcium voltage-gated channel subunit alpha1 F)
- TYRP1 (tyrosinase related protein 1)
- SLC45A2 (solute carrier family 45 member 2)
- HPS6 (HPS6 biogenesis of lysosomal organelles complex 2 subunit 3)
- HPS1 (HPS1 biogenesis of lysosomal organelles complex 3 subunit 1)
- TYR (tyrosinase)
- AP3B1 (adaptor related protein complex 3 subunit beta 1)
- EDNRB (endothelin receptor type B)
- HPS5 (HPS5 biogenesis of lysosomal organelles complex 2 subunit 2)
- MC1R (melanocortin 1 receptor)
